Set: Regulation of Interleukin-1 Alpha Production (GO:0032650)
Species: Homo sapiens
Database: Enrichr library GO Biological Process 2026
Set type: genes annotated to a Gene Ontology biological process
Resource: http://www.geneontology.org/

Genes (9):
CALCA, CX3CL1, IL16, IL1A, IL1R2, IL1RAP, ISL1, NLRP10, S100A13
